striated muscle cell differentiation
Caenorhabditis elegans, Gene Ontology annotations

The process in which a relatively unspecialized cell acquires specialized features of a striated muscle cell; striated muscle fibers are divided by transverse bands into striations, and cardiac and voluntary muscle are types of striated muscle.

Identifier: GO:0051146
Parent terms: is a muscle cell differentiation
Child terms with annotated genes: striated muscle cell development (47)
Aspect: biological process
Evidence codes: IMP mutant phenotype

Genes annotated directly (1):
- hlh-1 (Myoblast determination protein 1 homolog): involved in, IMP PMID:8050369

Further genes annotated to more specific terms (47):
pat-3, myo-5, tnt-3, nmy-3, mel-26, unc-22, pat-6, pat-10, dyc-1, dys-1, unc-27, unc-82, igdb-2, stn-1, unc-89, myo-2, myo-3, tnt-4, pat-4, rho-1, mei-1, F53E2.2, igdb-1, fli-1, unc-98,
rnf-5, unc-54, unc-45, cul-3, mup-2, unc-96, unc-94, myo-1, myo-6, dyb-1, pfn-2, slo-1, aipl-1, tmd-2, unc-15, sorb-1, hcp-2, tnt-2, pfn-3, unc-78, sgn-1, unc-52
